GO term: apoptotic body
Species: Danio rerio
Database: Gene Ontology annotations
Description: A vesicle containing parts of a dying cell. Apoptotic bodies can be formed during the execution phase of the apoptotic process, when the cell's cytoskeleton breaks up and causes the membrane to bulge outward. These bulges may separate from the cell, taking a portion of cytoplasm with them, to become apoptotic bodies. These are then engulfed by phagocytic cells, and their components recycled. Apoptotic bodies may range in size from 0.8 to 5um.
Identifier: GO:0097189
Synonyms: apoptotic vesicle
Parent terms: is a extracellular vesicle
Aspect: cellular component
Evidence codes: IDA direct assay

Genes annotated directly (1):
- wnt8a (wingless-type MMTV integration site family, member 8a): is active in, IDA (part of epidermal stem cell) PMID:30837472
